Transcription factor: MAFK (MAF bZIP transcription factor K) (part 2 of 3)
Species: Homo sapiens
Database: TFLink, small- and large-scale evidence

Targets, continued:
WNT2B, IGFBP3, BBOF1, PSME3, WTAP, CSNK1G1, KIAA1549L, TRPV4, SDAD1, FLOT1, SLC25A52, CAMTA1, SEC14L1, NDOR1, HIGD2A, SALL4, YBEY, PRMT2, ATAD2B, NCDN, SUPT3H, NDUFA5, SGF29, PTMA, COX5B,
HADH, MED11, RUNX1, STK3, SEPTIN9, ZWILCH, ZFP2, STIM2, KEL, ENHO, RFC2, TRERF1, GET4, SLC16A10, MIF4GD, BPTF, MBNL2, DUSP1, LOC100505841, LCN12, PIK3R6, SEC11C, MAPDA, CLCN2, STXBP5L,
ITPRID2, EPB41L2, EXTL3, MYH7B, RIC1, PDZRN3, SRPK2, ZHX1-C8orf76, OLFM1, COMTD1, ZNF331, NUDT9, RTF2, FRA10AC1, LYRM4, ZNF528, GUCD1, ZNF804A, PLEKHG5, NDUFS3, ZNF224, MED12L, COG3, FBLN2, NEIL3,
TAF8, OMG, CYTH4, SPPL2A, NPDC1, IFI44, NDUFB7, KRABD5, CTNND1, DAZAP1, PRRT1, SMURF2, CLTC, ANK3, SNX30, ARRDC1, RFX8, BPGM, SHBG, ELP2, ETFB, HYAL3, PDXK, EIF2AK2, MED12,
HELZ2, FAM216A, HP1BP3, BLOC1S3, SPTA1, AREL1, CASQ1, SNX2, AKIRIN2, CRTC2, DOLK, ORMDL2, ATP6V1H, NDEL1, STOML2, NIPA2, NUCKS1, FDX1, SARS1, JUP, MATN1, JRK, SH3YL1, UBE2D4, PIGT,
CCDC6, MROH1, ARPC5, ARHGAP32, DNAAF3, TGFB2, SYP, C8G, BORCS5, COG5, DYNC1LI2, ZNF48, RBBP8, EFHB, OSBPL11, FIBP, KLF6, JUNB, ALKBH8, STK40, KIF25, PROC, NAT1, EXOC8, TTC23,
LEAP2, BRSK1, CCDC61, PTCD3, IFNAR1, MOV10, DONSON, ELFN2, ZNF786, C2orf15, MRPL11, HNRNPH1, CLK4, PTPRU, ZNF383, IKZF2, AP1M1, ST20, GRAMD4, MCRS1, FAM185A, PDE12, PUSL1, BAG1, POU2F1,
RYR3, NR5A2, RGL2, ZNF267, NAA16, APOC1, SFT2D3, TMEM167A, PTK2, POGLUT1, ARHGAP15, NEK10, HACL2, ANKRD26, ZNF791, ISG15, LEPROT, FBXO21, ARID5B, HPD, ARHGEF9, PANK3, CYSRT1, ZSWIM5, TRPM3,
CALML6, IQSEC1, ARAP1, TK2, FAM222B, GPX3, SYT7, UBL5, PPP1R35, ZNF827, TOR1AIP1, KCTD6, CERS4, TTLL13, CHD1L, PHAF1, CTNNAL1, PTCH1, MMP19, CD72, SETD1A, SEC23IP, SETD3, KLF15, DPYSL5,
WIPI1, RELB, RIPK2, POLDIP3, SENP6, ZNF343, MARK3, PHF14, SSRP1, FZD5, ABCC2, PACSIN2, AMER1, KPTN, CEP85, CYP27C1, RNF146, GTF2B, RXYLT1, WDR25, UBAC2, ZNHIT1, FASTKD1, SLC5A9, ZBTB37,
PLGRKT, MED20, USP34, GVQW3, AXIN2, C21orf91, FKBP2, NUP133, SIRAL1, ZNF461, ACAD11, FAM177A1, CFAP221, CSTPP1, GOT2, RWDD3, SPNS2, KLF5, CCDC148, RBM22, CNOT10, CNIH4, STAM, CDC26, TPM3,
MYLIP, ADAMTS2, SPATA2, NFATC1, ZAP70, TBCEL, SLC35B4, CHORDC1, CPSF7, ZNF503, ZNF607, NDUFC2-KCTD14, H1-1, ROGDI, SLC6A15, EIF2B3, TBATA, SPSB2, WDR74, AGO1, DCPH1, ELOVL1, CD40LG, FBXL14, KIF23,
ASPH, MMS22L, PAXX, PDP2, LAMTOR5, OR2AG2, CENPW, RAB40B, JHY, PLEKHG1, USP1, GTPBP10, CFAP52, TOM1, ARL13B, SCAND3, PLEKHA2, ACAP3, CEBPZ, SPART, GALM, CLK3, PDC, FPGS, MAB21L1,
IKZF5, SELENBP1, ACSL6, FCGR2A, TRAPPC2, MBTPS2, DNAJC14, ARB2A, WBP2, COL20A1, STK17B, RMC1, TDO2, TIPIN, NUF2, FRMD6, DUSP23, TIPRL, H2BC9, PXT1, LRRC3C, KIF18A, FGFR1, ERVV-2, HSPA1B,
ERI3, RPN2, C16orf86, AZGP1, IZUMO4, C19orf47, TERF1, WAS, MTO1, XPO1, TBC1D13, MKLN1, SLIRP-OT1, SPACA6, C5orf63, IL1A, MIOS, PTPN7, TMCC3, COQ5, IMPA1, SNRPG, POLR3G, LAMB3, PHF23,
ANTKMT, HYAL4, C8orf82, UBFD1, SULF1, IMMP1L, LMNB1, PLAGL1, DYRK2, POC1B-GALNT4, IFI16, COX8A, SELE, TNIP1, LRRC74B, ZNF821, ZNF189, CDC73, DAPK2, LGALS3, PRKAB2, BORCS8, PDCD2, PHF12, SGMS1,
SIX1, CGRRF1, FKBP10, MMUT, FBXO4, CRIPAK, UTP18, HNRNPU, PTPN14, PI3, ASXL3, RAB33B, SHOX2, HSDL2, ABCB11, POLB, TPST1, CUL4B, SGTA, XRCC2, PSMB4, POLR2I, KRT7, TMEM183A, MAPKAPK2,
RPS17, DNAAF9, CD46, CCNYL1, C4orf46, CHSY3, AKT1, PES1, MKRN3, MEF2B, PPP1R3F, MAPK13, DUSP22, CLCN4, SNX8, CDK17, CHRAC1, ALG5, CCRL2, DHX15, ATP8B2, KDM5A, MVD, SPRED1, SHMT2,
PUM1, PPP1R18, ABCC3, ERCC5, FBXL13, ANAPC7, MYLK2, TENM2, WDTC1, CEP95, LRRFIP2, TBC1D12, ANKRD13D, BECN1, ZNF592, AP2S1, FZD1, ECD, ETV4, BLM, NME6, LINC03040, BACH1, MYO7B, GRAMD2B,
CCDC125, SLC60A2, INPPL1, WDR75, PLSCR5, HDGFL3, EGLN3, DXO, CD53, COBLL1, NHSL1, CREM, OR2F2, SCRN3, PPP3R1, NUPR1, MAP4K4, CDC34, CSNK1G2, STX5, GNG5, CIP2A, ACTR1B, BICRAL, CFAP68,
ZNF565, SUMO1, SP110, PPOX, C11orf24, NUP58, RANBP1, PRR13, CBLN3, ACACA, METTL9, WDR20, QSOX1, INAFM1, FAT1, PIR, YIPF2, PHLDB2, MRPS25, FBXO33, CDH8, MEIS1, PHIP, CCDC191, ERBB4,
B9D2, MS4A5, TIGD4, PDGFD, SRXN1, SRPK1, STUB1, VRK3, FHIP1B, ZNF251, TSC22D3, PLAAT3, CACFD1, SETD4, SLBP, MON1B, NDUFC2, TOP1, OXSR1, DORIP1, INVS, DGKZ, RESF1, HMGCL, SLC38A12,
MAD2L1, OCSTAMP, ZNF518A, CALHM5, GALNT16, DHX38, STRBP, RUVBL2, TIAM1, DKC1, STK11IP, LRRC32, GABRB3, MCFD2, BMERB1, NBN, PTPN12, NQO1, SLC26A4, LIMK2, CLIP4, ZNF782, TCEA2, ZFR, DUSP7,
ZNF524, SPTLC2, FHIP1A, STAT5A, GPR88, ING3, EGLN2, FRG1, NRG1, GAR1, TIAM2, SYMPK, SERINC3, GJC1, APEX1, PDAP1, KLC4, ASAP2, ING5, PCLO, MCPH1, ZPBP, FJX1, YTHDF2, LAMB2,
SYDE2, PAICS, GTF3C5, CRISPLD1, ZNF451, NR4A2, CDC42EP5, ACBD3, EMD, VARS2, TRAPPC6A, ZDHHC14, APEH, HCN2, SLC25A51, ERCC6L, AHSG, NOL9, EPS8L3, NAT9, EXOC7, RXRB, PHPT1, CDC42BPB, POLR2M,
ZNFX1, ADRB1, SNRPF, ZNF775, MUS81, SSR1, MAP2K4, ZNF304, CLU, IPO4, ALDH1A2, CCDC87, GSDMC, TMEM38A, IMMT, MRPL2, SCFD1, RNF20, MYH8, ADGRA3, KRT17, BFAR, FGL1, CFAP74, TNNI2,
PGP, INSIG1, R3HDM1, NFATC3, ETV6, KHK, OXCT1, COG1, TP53, BCL9, SLC35F2, RHOF, IL13RA1, CSDE1, CNGA1, ACTR1A, HAUS5, ZFP91, DNM1, REXO4, ATIC, CNOT6L, SLX4IP, FLVCR1, IFITM3,
PAMR1, THAP8, XBP1, NAE1, CSTF2T, BROX, MC1R, IP6K2, MICALL1, RPL37, GARIN2, MTIF2, MCM3AP, JAG1, ECSIT, OR10A4, PPM1D, LRCH4, ARL2-SNX15, SYS1-DBNDD2, SDE2, RAD23A, MCTP2, HES4, TMX4,
HS2ST1, ZNF200, SNRNP200, TRAM2, ZNF613, TSFM, HAPSTR1, OSCAR, TJP1, ENTPD7, AKR1B1, IFT140, HGH1, RBM45, ARL4A, ABHD14A-ACY1, CC2D1A, SACK1A, KRTAP4-6, CCNC, CCDC146, CISD1, CHD3, ALKBH1, SCEL,
ADO, TRIM23, MTX1, EIF2A, DMTN, PDCD6IP, AMPH, ADGRF2P, TKFC, NUMBL, PHOSPHO1, CACYBP, EIF4H, SLC35F4, ABLIM1, NCAPD2, CHRNB1, FHAD1, PF4, PPP2R5D, USF2, KRTAP3-3, RGS1, MAP1LC3B2, SRCAP,
DIPK1A, POU6F2, CREB3L3, ACP6, IER5, TEKT5, TSPAN10, NDUFA10, C21orf58, CPAP, UBL3, XPO5, PTPN4, MED13, TTC13, MAPK10, CPSF3, METTL25, TBCD, EFL1, EXOC6B, VANGL1, IL6ST, GATA6, RHEB,
RACK1, AFG2A, EMILIN1, TM7SF2, USP16, ZNF425, KCTD16, ZNF268, CPNE7, KCTD10, VEPH1, TNFRSF17, SCP2, F2RL3, LARP4, MGAT4D, TP53BP1, SLC35A3, GNA12, MRPL53, ZNF773, ALG3, MYL6B, PCBP3, FGF7,
RNF113A, MED18, CKLF, FSD2, AP3D1, FBXO46, PTH, B3GALNT2, TOR1A, SIVA1, CHMP7, ALDOC, SCAF11, LCT, ZBTB7A, CTPS1, PPP1R15B, PWWP2A, ZNF684, UTP3, DDX20, SLC7A6, ST6GAL1, TMSB4X, TRAM1L1,
NR2F2, GPR149, CYP4F12, RNF166, KIFC2, IARS1, PKIB, ZBTB2, CHST8, ADAM28, CHIC2, LYPD3, ELAPOR1, AVEN, MRPS11, SBK3, FILIP1, TMEM67, HGSNAT, SMG9, EIF2B5, EIF3D, MKS1, PEX11B, DNAAF10,
TRUB2, EVI5L, TPP1, ALDH1A1, CLN3, SMO, MYCBP, UBE2L6, ASPSCR1, PIF1, KMT2D, TRAPPC3, TRAV23DV6, REPS1, PFN2, EHD2, MEX3A, LYPLA2, TNFRSF10B, TLE1, ARHGAP23, SEPTIN2, TIGD2, C12orf43, MGAM2,
DNAJC12, CD164, MAMDC4, ENOX2, USP31, NCEH1, SMC3, IGLV3-25, LRRC37B, HAUS4, ZSWIM4, RRAGC, NR0B2, MED21, MGST3, ENDOV, CCDC32, PACC1, AK9, HMGB2, PUS7L, NCOA4, APOO, YPEL2, AAMP,
PRUNE1, SLC67A1-AS, ASB1, IP6K1, NOTCH4, RBM14, RRP1, SIPA1L1, NKX2-6, CAPN15, COXFA4, USP4, BDP1, ANKRD12, JUND, FAM110C, ZNF184, WDPCP, VHL, ERMARD, SLC43A1, SNF8, PICALM, FARS2, PSAT1,
ZBTB44, POLK, FOXO3, KAZN, NR1I3, UBQLN1, ZNHIT3, CUZD1, LTA, LPAR6, L3HYPDH, R3HCC1L, HMHB1, LSM14B, ZNF397, SENP7, SZT2, COX6B1, ZNF444, ZNF169, SETMAR, NTMT1, TPP2, KPNA4, RAB42,
RNF167, TBP, DMAC2, KEAP1, DIABLO, SPRYD4, SHARPIN, AP3S2, LRRC8A, MCTS1, ZBTB21, RPGRIP1, KLC2, TIAL1, ACLY, C1QC, C20orf203, TANK, DYNC2I2, NPC1L1, SMARCD1, THAP6, CRACDL, RGL1, CDC42SE2,
BCL9L, CNOT9, RIC8A, ABITRAM, TSEN54, DDX53, TEFM, RRAGA, WNK1, CYTH1, LAS1L, FAM204A, F3, PCDH1, BABAM1, SAE1, MAP3K7, PCGF6, RAB8A, ARHGAP22, SLC22A7, DRG1, CASP8, BSG, SOCS6,
ZNF491, KCNAB3, SGMS2, ENPP3, NAA50, DHX34, IL12RB1, VPS50, SELL, PGD, MLIP, RPS20, CFAP99, FBXO31, RRM1, GFM2, RBM34, CLHC1, RCAN3, LPAR3, SKA3, SMC1A, G0S2, TIGD5, LAP3,
MCEE, GLIS3, EPHA10, NUP43, UCKL1, WDR37, RBM18, UTP25, PCMTD1, ZNF274, OSBPL2, PRELID2, MEGF9, YKT6, KMT2B, ARL8B, DNAJB11, SPAST, CLSPN, MXD4, BAHCC1, NR1H4, RALGAPA2, TOMM40L, DAP,
SLC4A4, THAP5, GPAT4, PSCA, CEP43, ZNF84, SMPDL3B, ITCH, SESN2, PLEKHJ1, ADAM12, ENC1, PRKAR2B, INPP5K, SVIL, MFSD2B, TTLL4, HSPB6, C5orf46, GPR108, PCGF5, DDX39B, OGFOD1, OTUD4, TATDN2,
C1orf50, HMGN2, CCDC66, NR3C1, UBALD1, TPM4, GPR157, DRC12, SMARCAD1, HMBS, TPBG, NEDD8, CDCA8, TATDN3, FBF1, TRMT13, PLXNC1, FBXO44, ZNF426, LDHA, PAPOLA, COPZ1, ASIC1, RPGRIP1L, H3C1,
TMEM244, SLC2A2, SYNE1, SEMA3G, ICAM3, HSPA6, DHRS11, LAMB1, PEMT, ABCA3, ACACB, CD55, FOXD1, CDNF, CD99, RREB1, PLEKHH2, CREBRF, SKP2, METAP1, ARHGEF3, RAB1A, CBX3, ABHD16A, MCAM,
DOCK10, DUSP18, PCK2, SPRED2, VDAC2, RPL36, TAF15, HRCT1, NDUFA12, RMND5B, MTTP, TYRP1, GTPBP1, SRA1, SGK1, ATF7IP2, ZNF891, ABTB1, MVP, AP5Z1, ZNF26, ZIC1, MTHFR, IGHMBP2, PAK1IP1,
SCGB2A1, HRC, DCLRE1B, KANK2, DNAJB13, ACOX3, TCERG1, MRPL13, RMI1, TCP1, LSR, CFH, HS3ST5, SNX6, SFSWAP, SLFN12L, PHF11, MFF, NUMA1, RCN2, SLC16A5, SNAPC2, NID2, CCHCR1, PPP2R1A,
LYVE1, SEC22C, RGS14, KDM5D, ERLN, URGCP, CNOT2, ARRDC2, SUFU, KRIT1, VWA5B2, CATSPERE, TRIOBP, ATP9B, PTPRB, GABARAPL1, ZCCHC7, SLC25A36, IGHV3-72, BUD31, COPS4, FZR1, EPO, NTNG1, TRAPPC12,
ABTB2, OR4Q2, IPO9, TMX2, FXR2, GOLT1A, MED23, MOB3A, PBX3, LRRFIP1, U2AF2, MEGF8, METTL1, PNKD, SIGLEC10, ADRA1D, SH3GLB1, SNAP47, FER, NR2F6, CHEK1, PHF13, ALKBH6, SPIN2B, HSD17B11,
SAP130, RBP5, FBXW9, GBP2, ZBED4, FUCA2, STIL, TSEN2, TRPC4AP, PFDN1, PVRIG, NDRG4, HIPK1, ROPN1L, TROAP, FBXW8, PSTK, PGM2L1, ZNF711, HDAC7, RTN1, TGM2, C18orf32, FKTN, CABIN1,
CTDSPL2, CADM2, CD22, PGPEP1, NUDT11, CRK, STT3A, TNFSF10, BCR, CYP26B1, CIAO3, TUFT1, PRDM1, NFATC2IP, EHD4, CPSF6, ACBD5, RAB30, RBFA, TRAV17, IQCF1, MIR1915HG, MAPRE1, UBE2B, SSBP2,
CCDC184, VRK1, MTCH1, C17orf100, USP35, NUDT5, SACK1D, ETF1, TEC, LDHC, MEIS2, ATP5MK, TACR2, KRR1, RANBP2, HTRA2, CTU2, MSANTD2, PCYOX1, SP100, RNF111, TPRKB, ZNF805, TRPV2, ZNF211,
SLC39A3, TBL3, SLC26A6, RPL4, ZBTB7C, RNF212B, IRF6, DESI2, SHOC2, IKZF4, PPP1R14B, CPSF2, DKK1, EDC3, RPL35A, FAM3C, ATP2B4, ABCF3, FHIT, ZC3H10, PRUNE2, ALYREF, DEFB110, CASP3, CNTROB,
PTPRO, TTI1, ZNF525, POLR2H, BPI, TEPSIN, NIP7, FERRY3, PBRM1, C5orf22, ANXA4, MGAT5B, INTS10, GALNT6, FBRS, MARVELD3, PNP, EID2B, CHML, ZDHHC2, DSE, AADACL2, COX11, PLA2G4F, CLCN1,
GPT2, POLA1, SNAI2, MEN1, SLC25A10, YME1L1, LTBP1, MMP1, GLP2R, RSPH1, LRP2BP, PRPF40A, KPNA6, RGS3, SKIC8, DCTN2, ANO10, PPP1R13L, DGKD, TLK2, C3orf62, GLOD4, C1orf53, FAM237B, MAGOHB,
DEGS1, DERL2, ZNF460, ZNF708, FXYD3, ATN1, DHRS1, MRPS33, TAFA2, PDCD6, VPS13B, SIPA1L3, ORC6, PYGO1, GCA, PRIM1, BET1L, CEBPB, DDX46, DNAH6, SSH2, CANT1, TMEM238L, CEMIP2, TLN1,
ADSS2, CRY1, ZNF558, CHP1, HMGCLL1, SRSF8, TMEM234, DNAJC27, EEIG2, COX7A2L, GPR155, ITGB7, MSH5, THAP9, CLEC19A, TRAJ22, DCPS, CRAMP1, CCNB2, API5, ZBED10P, LGALS8, LYSMD3, LETM1, USP48,
KCNH7, LCMT2, CCDC57, NSMAF, DGKG, TXNDC11, CXCL14, UMODL1, TNFRSF14, CFAP54, GATA2, ESS2, SLITRK5, FNTA, SIRT7, SH2D2A, LARP6, MDM4, BNC1, GPR19, CYTH2, RPUSD4, MUC17, P2RX5, AFP,
SBNO1, SIPA1, EFCAB6, BLOC1S2, TKT, BIRC3, SCGB1D4, EIF5B, HBEGF, CD163, CTSZ, LRP12, EXOSC1, LRRC36, RSPRY1, IGLV3-19, POSTN, SNX24, PPAN, CYB5R5, ATP6V1E2, SMPD2, ELP5, SUPT16H, BPHL,
PLEKHG2, OARD1, C3orf38, UTP6, PPCDC, ATP2A1, NEIL1, IVNS1ABP, GHITM, TRAJ4, HLX, SEMA4A, SERINC5, ZC3H13, TRIM71, LRP2, RMP64, TNPO1, PCYT1A, RNFT2, RNF141, IGKV1OR2-108, DHFR2, BRCA1, TBC1D9,
EHD1, LASP1, VPS37C, MTREX, SYNJ1, ATP6V1G2, DRC8, SLC20A2, CDC7, MFAP3L, TFAP4, AFG3L2, CENPN, PGAP3, CYP2U1, BTF3L4, CDC25A, DHRS7B, VPS13A, DEF8, ICAM1, ZNF45, HDAC9, RPS11, ZFAND3,
ZNF362, DNHD1, AUTS2, HSPE1-MOB4, SLC9B1, ARL6, FATE1, SAP30, CALM3, GOLM2, NOL3, MAN2A1, IGLV3-16, ZBTB49, TRAF6, IFRD2, CDC20B, DNAJC25-GNG10, AAK1, MIDN, VANGL2, EEF1E1, DOT1L, OR10X1, RAPGEFL1,
NMRK1, TAF3, IGLV3-12, BIVM-ERCC5, ZNF77, MILR1, DIRAS1, TINAG, KIF14, TRIM16, KMT2E, LEMD3, SH2B1, LAMTOR2, UGT2B10, RASAL2, RAB4B, VPS11, NAP1L4, MRPL35, NLRP1, ZNF219, CLDN22, HMGA2, SCIMP,
DDIAS, CCDC88A, CDH24, FIS1, VPS13C, YBX3, TMEM171, INCENP, NAA20, NFKBID, SPATA24, PRICKLE2, FCRL2, NOS3, SPATA17, PANK2, GEMIN5, CCNL2, MAP2K5, ZNF221, KRI1, ZNF207, KLHL18, MASTL, KAT6A,
C2CD5, ALAS1, KLRK1, PPT2, NKAP, KRTAP5-10, PAK1, LIN54, FBXO24, SIX5, AFF1, CMIP, CASKIN2, LOXL3, POLR2A, ETDC, ZCCHC8, DPEP2, HAPLN1, CCNE2, CBX5, CKAP5, EMC10, SF3A3, ZNF14,
TANGO6, VSNL1, LBHD1, AVPR2, CENPU, ZNF282, KPNA3, LOXL1, FERMT3, TNFRSF11A, SLFN14, EYA4, C14orf93, SCRT2, DOCK7, GSN, MTMR2, NBAS, HUS1, OR7G3, BEND7, ZNF771, BZW1, ZNF256, OVCA2,
NPFF, DZANK1, CDCA7L, WFIKKN1, TRIM3, NOC4L, TCF12, ABCC10, ZNF527, ZNF570, ZNF644, TNK2, SEC14L4, APC, INSM2, ASB3, EXOC2, PER2, ARL14EP, MAP7D2, LRSAM1, CEP250, TRIM14, IGKV2D-40, CLMN,
UNC5CL, AP3M1, TMEM101, TCHP, PM20D1, FAM227B, ACYP2, CDC123, FLNB, TCN2, MAP3K12, TDG, ANKIB1, OSCP1, PRKG1, CARHSP1, SIPA1L2, ADRA1A, SP1, PPP1R2, TRMT61B, KCNMB4, GLIPR1L1, PSMD14, EIF2D,
TSPAN9, SIAH2, EIF4EBP3, CLNS1A, NPHS1, PRPF19, TK1, H2AJ, ZNF517, WDCP, GTPBP8, PTGES2, FMO5, HES1, THUMPD1, CASP2, SAMD3, FUT4, RPLP0, VAMP4, CATIP, TTC12, CPNE5, BAG4, CIMAP1C,
VIPAS39, AKAP1, TBC1D10B, OSGEPL1, PZP, PLPP4, CCDC73, PDK2, CLEC3B, ZNF440, CBFB, KDM3B, DLST, CD1D, ABT1, SLC5A12, PIGU, ETS2, PEF1, PTCRA, EYA1, TMPRSS4, RACGAP1, RNPEPL1, PAX8,
SPNS1, WWOX, DHRS2, MIS18A, H2BC21, QTGAL, MDM2, ISCA2, PSMC3IP, TMF1, NPB, ACP1, BLTP3B, TESMIN, ACADVL, SCD, ERMP1, GPR20, TRGV5, FHIP2A, NAA38, UIMC1, RNF34, ZZEF1, PABIR3,
SLC9C2, REM1, PRR5, HEMGN, KAT14, PRMT9, PRR7, ROR2, ZFYVE26, C1orf174, PIAS4, NEU1, CSF1, PKD1L2, VGF, BCL6, ABCF2, ZNF831, HAUS6, ELOVL5, YARS2, PSMC1, CLASP1, ZNF846, TEX9,
MNAT1, SLC1A4, PAN2, GPR160, MDFIC, RPP40, HRK, KANK1, SMIM8, ACP3, ZCWPW1, TRIM46, DDX19A, CCDC47, CP, PARP15, CTSK, LSM5, AHCY, EIF2B4, MADD, ATP6V1A, CMC2, UBA5, ERC1,
GRHPR, CDC27, ESCO2, CEP162, EBF1, UTP23, IGSF22, ASGR1, PRR19, AARS1, SPNS3, DDX24, RRP9, RAB7A, STX6, MYEF2, ALKBH3, DPYS, GPX1, ZNF93, SLC23A1, UAP1, CACNA1A, ZFYVE28, FLRT2,
RABGEF1, TMA7, MAP9, HMGN4, OR51V1, KRTAP2-4, MAP3K13, ZNF646, CNOT11, CLIP1, SETD9, CCDC83, UNKL, PSMD8, EIF5A, HCLS1, PSMD7, PSMA4, PFKFB4, RNF40, PALM2AKAP2, HNRNPA1, BANF2, ZNF770, GANAB,
RXFP3, ELAVL3, TBCCD1, MSH2, NELFB, EFCAB5, VIRMA, LPAR2, KMT2A, LCA5, MORF4L1, CCSER2, B4GALT7, GPR3, PNPO, MBD1, LSG1, MYCN, EEIG1, MLEC, ARHGEF7, RSAD1, ZNF335, PSPC1, RCC1L,
POLR1G, DNAJA3, SLC34A3, SH3BGRL3, CHD8, CDK2, AURKB, INO80B-WBP1, NOX5, ZNF311, DSC3, HAUS3, SIK3, AEBP2, TSLIG3A, TDRD1, MCOLN1, CASP6, MRPL51, C4orf51, SLC31A2, EPS8, SLC9B2, HRH1, LAPTM4A,
TSPYL4, NRP1, GNAL, STYX, C5orf67, RSU1, MORN5, EIF4G2, METTL2B, TANC1, PAX6, ADPRS, PPP6C, CYP1B1, TRAM1, SEZ6, CANX, VPS45, UBE2M, COX15, PRKCI, STX17, CREB3L4, MTA1, ESRP2,
NSUN2, TPD52, HINT1, SAXO6, PHACTR2, PLD1, ADGRG1, SNAPC3, THOC1, HDAC2, ERICH5, UBE2V1, NUP54, FRY, CFAP418, SLC4A1AP, CLSTN1, AHCTF1, RPS2, TRBJ2-3, NSUN4, ZNF33B, COMMD6, H2AC25, DLG5,
USP47, CFLAR, IZUMO1, SSBP1, UGT2A3, C15orf61, LCK, BRIP1, ZNF823, FOSB, ZFP64, ZNF146, FAM219B, SEMA4B, RPS10-NUDT3, PPP2R3A, ZNF92, USP37, EFNA5, ZNF121, ALX3, SPDYC, CYP19A1, SLIT2, GPAT3,
EVL, RPL36A, ADD1, SLC9C1, CD200R1, PDE7B, MAGI3, CSNK1D, PITPNC1, TBX15, RRBP1, LRWD1, CSKMT, PRKCZ, CACNA1S, TPRA1, RAB27A, FEM1A, NKD2, DPH5, STARD3NL, FGD1, ZBTB14, FLRT3, CENPL,
ZBTB40, PNPLA8, EIF3B, SLC12A9, PYCR2, SFPQ, ADPRM, HJURP, UQCC4, YIPF6, SGK2, NUDT22, IFIT1, SLC35D1, PARP16, ESPNL, SREBF2, NUP35, AP3B1, PITHD1, BMF, PTK6, IFTAP, WDR24, GTPBP6,
PAFAH1B1, PDZD2, NUCB2, AP1M2, RAB14, RNF207, TMEM267, SPON1, COX17, LRRIQ1, HLA-DMB, ALDH16A1, ACTR6, VPREB3, CTSC, FAM133B, MXD3, NELFE, PAWR, ZRANB2, HAUS8, LYSMD1, SORL1, MARCHF7, NSUN3,
TRANK1, C6orf52, PTGR3, PHYH, ARIH1, PLK4, SLC9A6, SYNCRIP, HEXIM1, SRP19, DACT3, SET, IGKC, HGD, LGR5, SEMA4D, HACL1, SYAP1, IL1R2, MED14, RNF11, OSBPL10, FOXI3, RABEP1, SMNDC1,
COL4A2, RALGDS, MAP2K3, P2RX4, C6orf62, TNRC6B, LYST, HECW2, ZNF181, ATP11B, GPBP1L1, RHOG, HIGD2B, ZNF398, ZBTB8A, ZNF622, CCR3, ZNF280C, UTS2B, MARK2, ESYT1, PTPRG, LUZP6, ACTR10, NSG2,
TMEM39B, SLC27A4, CNGA4, ZNF772, SCN4A, CYP4F11, SLC46A3, KDM4A, GAB1, TICAM1, SCN2A, TOMM20, ELOA2, ELAVL1, GTF3C6, SRSF11, DCTN3, TMC7, PTCD2, RBM3, SCT, NPL, WARS2, SLC30A9, UBAC1,
MBD3L1, RSPH3, BRAF, SIGLECL1, SLC35A2, ZNF740, ZEB2, HEPH, SLC35B1, S100A11, PLEKHG3, SMG7, DAXX, MYH13, NUDT18, BIRC2, LDAH, NUFIP1, AHR, CD63, STAG1, CRNKL1, CLPTM1, UBAP1, SLC16A1,
SULT1A2, SUPT7L, ETAA1, TOR1AIP2, ZBTB3, CUTA, PRIM2, URB1, STMN2, UXT, PARD6B, COQ2, GEMIN6, NIBAN1, TMEM256-PLSCR3, PCID2, ASB6, PMAIP1, RPS7, BTNL9, SMARCA2, CIBAR1, TP53I3, SH3RF1, ARHGAP20,
PAGR1, SNRNP27, MDS2, SYCP2L, CMPK1, PSMD1, TBX10, BBS10, S100A6, PSMB1, DUSP11, SS18L1, CASP1, SHPRH, ANKFY1, CCDC159, MRGPRX4, SLC7A7, GSR, NKIRAS1, LRP8, GSE1, DCTPP1, PROSER3, MRPL17,
CD38, SP2, EPHX2, NICN1, TNS4, ZNF512, EAPP, PCED1B, CYP4F3, PPP4R4, ATOX1, ZNF280D, TMEM125, ZNF174, SNX17, LRCH1, POPDC3, NOP14, ATPSCKMT, FH, APOLD1, TMEM223, ZNF576, TRIP10, ZFYVE9,
RRP8, IGF1R, PIRT, VNN1, NR4A1, CERK, KAT6B, TMSB10, RPSA, UBE2F-SCLY, CYB5R4, RRP1B, ZGLP1, LRRC23, LYPLA1, PITPNA, ZNF526, DGUOK, SUMO2, SNRPD3, PODXL2, WDR54, MAP3K3, PPEF1, LHFPL5,
ARMC5, BORA, TSNAXIP1, TIA1, IFT52, DNAJC24, PRICKLE4, SAFB, HIRIP3, ASB5, ASAH1, SMAD5, BEST3, NOL8, G3BP1, CBX6, HMGCS1, DEMA1, IK, PARP1, SELENOT, ZNF749, EFCC1, HDIP1, H2BC4,
NOS1AP, VCP, ADORA2A, LYRM9, FZD8, FRS2, TTC6, LYL1, LMNA, INPP5A, FPR1, METTL8, COL16A1, MCMBP, TIMM44, DYNC1H1, CFAP44, TRAJ13, CSRP1, TMPO, DNAI1, ERBIN, TTC22, POLR3K, SLC9A9,
CCDC28A-AS1, DKK3, RNF44, GPI, RAD51AP1, ZNF780A, KCNG3, CENPO, RIBC1, PDE1C, FKBP9, BRK1, DZIP1, VEZF1, MSI2, TICAM2, NFIB, ATAD1, IL10, DNAJC19, RPL14, EVA1B, DOK3, PDE4B, KLHL28,
AFAP1, GDPD1, AP1G1, MRTO4, TRIM38, ATG9A, BTBD19, HAS2, PMF1, SIRT6, PRKACA, PPIL4, DDX41, TOP3B, IMPG1, RAB3GAP2, RNLS, KIAA0513, HDGFL2, KCNJ13, CBLL1, FAM120A, KRT6C, TRAPPC9, HSP90B1,
UBTD1, SUN2, ZBED3, POLH, SMARCAL1, MINDY2, P2RY12, NUDC, LZTFL1, NAA35, MSN, POLR2K, ZDHHC17, PPIL3, POC5, KIF15, NSMCE2, ZNF107, ANKRD52, CASS4, HNRNPH2, CYB5D2, METTL14, KBTBD12, ETFA,
ZC3HAV1, TBC1D31, FBXW7, F11R, TIGIT, ARMC8, FUS, CDH18, MYL6, STOM, LRR1, CDK8, MYNN, HDGF, MSRB2, GDPGP1, ARHGAP11B, RPL39L, TWF1, TAF6, RAB10, JADE2, CNTD1, IFT70B, MRPL34,
KCTD14, SLC2A5, TMEM18, RPS12, SLC25A53, NASP, STX16, GPR17, HAX1, B4GALT3, APMAP, KNL1, RNF6, RGS2, PRX, ENTPD5, SRGAP2, DET1, VEGFA, FDPS, LGI4, PRKAR1A, CYP3A5, CHMP4B, GIT1,
DCAF1, CEP72, MAN1A1, MED31, REEP1, AMBP, WNK4, TLR6, MMP3, TRAJ11, UBAP2, RPL30, REEP2, DFFB, GMPS, COQ9, DPYD, CELF1, WDR18, TMEM259, INTS9, DYRK1B, TRMT9B, CCDC102A, YAF2,
KNG1, SLC50A1, SCG3, EZR, ATG5, FGR, CEP128, CCND1, PROM1, POLR2B, ATG4C, ALOX5AP, KIAA0753, ST3GAL4, ZAR1L, PDF, PRR23C, ARL2BP, PLEKHB2, PYCR1, ATF6, TRIQK, MTERF1, KIAA0825, MPC2,
SLC6A12, TTC21B, IL4I1, C2orf81, CALM1, SLC2A1, ARRB1, TMEM203, SCML2, BCL2A1, POLR3C, HSD17B12, SPATA1, RPL12, TUBG2, MEF2D, FASTKD2, DLG4, PPP2CB, MRPL57, SLC38A1, POLD1, CNPPD1, KCTD1, ZNF10,
EAF2, CPEB4, MKNK1, DDX10, FAM117A, MIA2, CRYZ, SC5D, SPIN1, BAZ2A, SKA2, MED29, WDR12, FAM229B, TLE4, IL6, FAM13A, KLK15, RP2, ABCB8, AKAP3, CLDN1, CFAP43, TBL1XR1, ZBTB10,
MOSPD2, BSCL2, COX18, STAT2, MTERF3, RETREG2, ZNF616, CNBD2, SPOPL, LYZL1, ADORA3, GADD45G, LRRC45, WDR4, SSR2, WDR33, DTWD1, IL2RG, ICE2, SENP3, PGS1, OR4K14, AP3M2, TRIP11, UBLCP1,
ARHGAP25, SNW1, SLC8A1, SNRPB2, SSR3, CTTNBP2, DCAF12L2, JMJD4, ECE2, MOV10L1, GRHL3, NTAQ1, NT5DC3, MGST1, BCL7A, USP19, CT62, B3GNT3, THRAP3, KCNN3, EHBP1L1, DIO1, CEP135, SBK1, FANCL,
SRP14, CTNNA3, GRB14, CLPX, ITPRIP, PICK1, EEF1AKMT1, PPP1CC, AGFG1, SPPL2B, CDCA2, VILL, CEP20, HNF1A, STYXL1, AK7, HINT2, SIAE, RRAS2, GBP7, EDC4, GGA2, YTHDC1, CMAS, ODC1,
OR2T34, EIF3K, GTF3A, CEACAM21, DMC1, RAVER2, ERGIC1, CCNK, GRIN2A, SHISA5, BCL2L13, PPHLN1, ANKRD40, VARS1, ATP6V1G1, GTF3C1, ARRB2, GADD45GIP1, AKT2, HECTD2, YTHDF3, THBS4, C11orf71, EXOC4, CRLF1,
GEMIN2, FNDC3B, HCST, MICOS13, AREG, C1D, RRH, FIBIN, SMG1, HINFP, ZNF569, CCNQ, CTDSP1, TP53INP1, PPP2R5E, TCF7, MARCKS, PRPF8, GLS, KCNN1, GP1BB, HNRNPUL1, DSN1, TMEM141, UACA,
MPZL1, PPP3CB, VCAN, MBTPS1, SRSF2, BPNT2, MAP2K2, MRE11, THOC7, MRPS5, ZC3H6, TNKS, VAMP1, TRIM37, SCAMP4, RAB5C, NEK9, MS4A8, RHBDD3, ELK1, CNBP, RNF13, RTKN, ARHGAP27, LRRC28,
SPSB1, MT1X, HOOK2, OSR2, CAND1, FCRLB, LRPPRC, GGH, PLB1, TARS2, STRIP1, U2SURP, C1orf210, LNX1, RCCD1, GOLGB1, RPS26, ZNF557, MT2A, UFC1, CDKL3, STX7, FYTTD1, PRKAA1, ID1,
TBX6, IFIT2, DENND4B, FBXO42, PRPF4, NRXN1, NFRKB, HMCES, CCDC50, SRSF10, LIMD2, MRPL12, NUB1, GORAB, DGAT1, ABHD2, RBM25, FADS3, ADAT1, SLC25A28, EMP1, AP4B1, DEDD2, MPHOSPH9, C3orf86P,
SCYL3, SNRPB, DCAF15, ABCC5, SNX25, TAT, TJP3, DAPP1, SARS2, MRPS18C, RIMS1, ILF2, CYTH3, RUFY3, STX16-NPEPL1, ABCA8, REXO5, COPS8, TYW2, ARID3A, DDX21, RHBDF1, S1PR2, DCAF17, TSGA13,
SAT1, NSMCE4A, MFSD6, SRGAP1, FAM135A, H2BC13, MED26, PLA1A, FAM170A, CDC40, RTF1, MVK, KLHDC8B, INO80C, SLC75A1, KBTBD2, NEK8, CTSB, PPIL2, CLTB, ACD, PREB, GCAT, TBC1D20, CD163L1,
PLXDC1, EXT1, RAB18, LIPE, PNRC2, KDM8, TPD52L1, KPNA2, RBM33, UBE2D3, BTN3A2, ZFP62, KIZ, C17orf58, UBE2L5, TSG101, APOBEC3A, ANGEL2, H2BC12, NEGR1, CCDC97, ITFG2, GPR52, COP1, SCAMP1,
TMEM260, RPL35, PMIS2, GPX2, RRS1, NFIA, ADAM9, ARHGAP10, PABPC4, RIMS2, COQ3, NABP1, GOLIM4, SLC22A15, SREK1IP1, ASPHD1, TRIM26, SERINC1, CEP170, MCAT, NMD3, CYFIP1, TOR3A, CAV1, ENGASE,
TAOK3, FLCN, ATXN10, TXNRD2, MEA1, ZNF263, DYNC2I1, PLEC, B4GALNT4, LYRM7, CYC1, FRMD4B, SNX27, PMM2, PRKCH, TOP2A, FGD6, DSTYK, PET117, MSMP, CENPP, PRSS55, SPHK2, HTR7, ARHGAP12,
JOSD1, SLC8A2, RALGPS1, IGLC1, INPP5B, TPRG1, UTP20, IGHE, CCDC43, AFM, SCML4, MARS1, BAZ1B, SPATA20, ASB11, ARHGEF37, FLT3LG, NMT1, FARP1, UNC79, ARHGAP24, NAA10, EML2, SORBS3, IL18,
PARG, RNASEK-C17orf49, PCMTD2, CEACAM3, ABCC8, PMPCA, SND1, CUEDC1, POLG2, GPR137B, ZNF594, SDHD, UBE2S, TMIE, PIP4K2C, EDF1, MRPL46, ANXA2, TMEM134, RENBP, CALHM4, FASTKD4, EID2, PPME1, SYT8,
CDC5L, CEMP1, GP6, KLHL21, CD320, OPA1, AJUBA, RAD52, GFRA2, MEGF10, NDUFAF3, DNAI4, NUDT19, NPR3, PLCL1, COX14, ALG1, OR52K2, GAPT, AADACL4, CBR1, EPS15L1, DNAAF8, TUFM, EMC1,
KCTD5, MBIP, PCOLCE2, BIN1, PRP4K, PFDN4, TENM3, BBS4, ZMYND15, G2E3, GLRX, PLA2G6, PLEKHH1, SWAP70, RAB11B, MAPK7, GAPDH, SPTB, PRSS3, SYTL1, SMOC1, PDGFRA, CD79A, C9, CATSPERG,
FCHSD2, CD151, NPR2, DHX57, MAGED1, RFC1, RIPOR2, BMI1, PAQR4, ISCU, PIGV, NADSYN1, MTFR1L, LARS1, TUBGCP3, LARP7, RNF225, MAPK6, NOXO1, SLC51B, NEMP1, NADK, ARHGDIA, PLXNB1, ZC3H12A,
ZDHHC6, SLC35A4, DOP1A, VCPKMT, TMC8, SUB1, STX10, UBE2J1, SOD2, MAD1L1, CRYZL1, FIMP1, ZSCAN25, GREB1, TZMP1, CD81, ZNF490, PJA2, IGLJ5, PTPRA, MTMR8, CH25H, ATP23, MAP4, TMA16,
CPSF1, ZNF585A, ERCC6L2, SLC7A6OS, PALM3, CCL2, KRTAP5-11, KNTC1, PRMT7, RPS4Y1, SNRNP25, TMT1B, ETV2, UFD1, KIAA0408, RECQL5, DNTTIP2, UBALD2, NDRG2, G3BP2, SOAT1, KRABD2, ATF5, MRPL20, AJM1,
ALG14, SELENOK, POLR2E, TNS2, GALNT11, ATP1B1, FAF1, ZNF410, KLHDC10, RRN3, ROCK1, CTDP1, DMAC1, SPATA13, DDX25, SNRPE, CDV3, SUSD3, COL27A1, LTN1, GMNC, TIGAR, EML4, VAV3, KSR2,
HS1BP3, JOSD2, HBD, MBD2, MFAP2, MRPS21, SMLR1, MTCH2, SEL1L3, MRPL44, NDUFA3, ATP6V0B, KAT2A, WWP1, ARHGAP17, WBP11, FRRS1L, NOC3L, SLC35G2, C10orf67, RNF151, SCO2, TOMM22, NDUFS1, RRP12,
TFCP2, CDK7, LPCAT3, POC1B, ARID4A, SRSF4, BNIP3, GATM, OGDH, TTPAL, QSER1, BCL11B, CHAC1, COPS2, TUBD1, IGFLR1, GFI1, TRAJ32, TOPORS, GIPC2, NEURL4, PIK3R3, MRPL52, RNF126, ROCK2,
GIPC1, NDUFA8, DDB1, CCDC107, SPRY1, LRIG2, RANBP6, GET3, H2BC26, INKA2, MSC, DNM2, DNAJB4, ALKBH5, GTF3C2, TAS1R1, CAPZA2, MRPL21, KLK7, ZNF75A, ASTN2, CD52, NDUFA13, ZMYM4, CCDC34,
ZMAT5, DDB2, CDH11, AEN, ARL6IP1, TOP2B, ELL, SLC26A1, CUL3, LMF2, TES, GDPD4, RHOBTB2, HEMK1, PLXNA2, ZNF443, NBEAL1, GAS7, MFN2, MYCT1, ATP5ME, RGP1, DLX3, MXI1, MRPS18B,
MRPL54, BDKRB2, HOXA3, NDUFS7, SVOP, BORCS7, USP25, FBXW4, TRAV22, GARS1, OIP5, RPS19, STRN4, GALNT13, ACAD10, YWHAZ, TSC22D4, TOB2, MAP4K2, AARS2, RAB35, DOP1B, TIMM10B, METTL5, RPS18,
EPHX1, MRPS15, PPP1R21, AP5B1, UBASH3A, UEVLD, EFHD2, CDC42, PSMF1, SCNM1, SPRING, ZNF180, TPX2, PATJ, TECTB, ZNF136, WASHC5, TIMM9, PEX19, NAA25, ZIC4, SGK3, ERI2, KRTAP6-2, CREBBP,
HGFAC, CFAP69, EMC8, NLRP8, RPL7, TSPAN17, OCIAD1, GNAI2, MAP6D1, ACBD7, ARHGAP21, DNAJC7, GINS4, MAP1LC3B, PRCP, UBQLN4, ACBD6, PDIA5, CHD9, KNSTRN, RAC1, HSPA8, MAPK1, ADAMTS6, DHRS9,
BCLAF1, FANCC, PROSER1, TMEM225, IGFL2, NMI, FEM1B, LOXL4, PLAU, ANKUB1, FAU, PGLS, ATP6V1F, CLK1, GPR148, ANKS1B, ZNF511-PRAP1, RNF144A, NOL7, PANX2, FAM3B, TUBA8, NR2C1, ELMOD3, DNAJB9,
MVB12A, ARFIP1, ADGRG3, ACO2, PRICKLE3, WDR35, MXRA7, PTPN11, MTHFD2, GART, PALB2, ABCF1, SMARCA4, USP54, PIWIL2, KRT1, MARCKSL1, PRKCQ, EIF3I, RNF10, MPDU1, S100A10, ASCC2, GCSH, MRPL49,
GNRH1, ST7L, FBXL6, SPEF2, RAET1L, GOLGA4, IKZF1, SPATA7, CIT, DUS1L, AJAP1, POM121L2, CDKN1B, PMVK, STK32C, MAPK8, TPH2, VPS52, SMPD3, TRIM58, SERTAD2, TIGD1, DGCR8, CYB5R2, CSNK1A1
